MTA3
Homo sapiens, miEAA, TransmiR Transcription factors precursor

microRNAs (49):
- hsa-mir-12136
- hsa-mir-1288
- hsa-mir-146a
- hsa-mir-150
- hsa-mir-151a
- hsa-mir-1539
- hsa-mir-3115
- hsa-mir-3130-2
- hsa-mir-3136
- hsa-mir-3142
- hsa-mir-3143
- hsa-mir-3155a
- hsa-mir-3157
- hsa-mir-3183
- hsa-mir-3198-1
- hsa-mir-324
- hsa-mir-3613
- hsa-mir-3660
- hsa-mir-3662
- hsa-mir-3675
- hsa-mir-3681
- hsa-mir-3910-2
- hsa-mir-4265
- hsa-mir-4485
- hsa-mir-4493
- hsa-mir-4496
- hsa-mir-4506
- hsa-mir-4507
- hsa-mir-4511
- hsa-mir-4512
- hsa-mir-4518
- hsa-mir-4537
- hsa-mir-4538
- hsa-mir-4539
- hsa-mir-492
- hsa-mir-5009
- hsa-mir-5087
- hsa-mir-5094
- hsa-mir-5194
- hsa-mir-5695
- hsa-mir-6077
- hsa-mir-6083
- hsa-mir-612
- hsa-mir-6755
- hsa-mir-6806
- hsa-mir-6878
- hsa-mir-7847
- hsa-mir-8072
- hsa-mir-937
